Organism: Danio rerio
Source: FishEnrichr library GO Biological Process 2018
Set type: genes annotated to a Gene Ontology biological process

Genes (16):
cenph, aurka, tubg1, kif4, nusap1, irag2, sass6, diaph2, clasp2, ndc80, stil, nuf2, dctn2, bccip, aurkb, rhoab

Set: microtubule cytoskeleton organization involved in mitosis (GO:1902850)
